Transcription factor: Mafk (Maf bZIP transcription factor K)
Species: Mus musculus
Database: TFLink, small- and large-scale evidence

Targets (3378):
1500011B03Rik, 1700028J19Rik, 1700064H15Rik, 1810062G17Rik, 2010109A12Rik, 2010315B03Rik, 2310057M21Rik, 2610008E11Rik, 2700049A03Rik, 2900026A02Rik, 3110070M22Rik, 4930503B20Rik, 4930519P11Rik, 4930544D05Rik, 4930558K02Rik, 4931422A03Rik, 4933427D14Rik, 4933430I17Rik, 5730596B20Rik, 6030452D12Rik, 9130213A22Rik, 9430069I07Rik, 9530068E07Rik, A4galt, A830005F24Rik,
A930003A15Rik, A930009A15Rik, AA474408, Aadac, Aak1, Aanat, Aasdhppt, Abca1, Abca17, Abca3, Abca7, Abcb4, Abcb6, Abcb8, Abcb9, Abcc1, Abcc3, Abce1, Abcf2, Abcf3, Abhd12, Abhd14a, Abhd14b, Abhd18, Abl1,
Ablim1, Abr, Acaa1a, Acacb, Acad10, Acad11, Acadm, Acbd4, Acin1, Acly, Aco2, Acot2, Acot9, Acox3, Acp3, Acp6, Acp7, Acsl1, Acss2, Actb, Actn1, Actr10, Actr3, Acvrl1, Adam17,
Adam19, Adam22, Adam23, Adam33, Adam8, Adamts2, Adamts3, Adamts6, Adap1, Adar, Adat3, Adck1, Adck2, Adck5, Adcy3, Add3, Adgre1, Adgrg1, Adgrl3, Adh4, Adnp, Adnp2, Adprhl1, Adprm, Adrm1,
Aebp2, Afap1, Aff1, Aftph, Agbl5, Agfg1, Agfg2, Ago3, Agpat1, Agrn, Agrp, Ahcyl1, Ahcyl2, Ahdc1, Ahsa1, Aif1, Aimp2, Aip, Ak1, Akap10, Akap13, Akap8l, Akirin2, Aknad1, Akr1a1,
Akr1b1, Akt1, Akt1s1, Akt2, Akt3, Aldh18a1, Aldh1b1, Aldh3a2, Aldh6a1, Aldh7a1, Aldh9a1, Aldoa, Alg11, Alg12, Alg14, Alg2, Alkbh1, Alkbh2, Alox5, Aloxe3, Alpk2, Ambra1, Amdhd2, Amer2, Amfr,
Amhr2, Ammecr1l, Amotl1, Ampd1, Amz2, Anapc10, Anapc16, Ang, Ang2, Ang6, Angel2, Angpt1, Angpt2, Ank2, Ankhd1, Ankk1, Ankle1, Ankrd13c, Ankrd13d, Ankrd24, Ankrd40, Ankrd60, Ankrd69, Anks3, Anp32a,
Anxa1, Anxa5, Anxa6, Anxa7, Aox1, Ap1ar, Ap1b1, Ap1g1, Ap1m1, Ap2a1, Ap2m1, Ap3b2, Ap5z1, Apc, Apcs, Api5, Apobec1, Apobr, Apoo, Appl2, Arap1, Arap2, Arf2, Arf3, Arhgap15,
Arhgap21, Arhgap22, Arhgap23, Arhgap24, Arhgap26, Arhgap36, Arhgdib, Arhgef18, Arhgef19, Arhgef2, Arhgef4, Arhgef40, Arhgef6, Arhgef9, Arid3a, Arid4b, Ark2n, Arl14ep, Arl16, Arl2bp, Arl6ip4, Arl9, Armc5, Arnt, Arnt2,
Arpc3, Arsj, Art4, Art5, Asah1, Asap1, Asb1, Asb10, Asb15, Asb6, Asb7, Ascl2, Ash2l, Asl, Aspa, Asphd2, Asxl1, Asxl2, Atad5, Atf1, Atf2, Atf6, Atf6b, Atf7ip, Atg13,
Atg16l1, Atg16l2, Atg2a, Atg7, Atosa, Atosb, Atp10a, Atp13a4, Atp1b1, Atp2a1, Atp2b4, Atp5f1e, Atp5mc2, Atp6v0a1, Atp6v0b, Atp6v1g2, Atp7b, Atp8b2, Atp9a, Atpaf1, Atxn1, Atxn2, Auh, Aurka, Auts2,
Avil, B230104I21Rik, B3gnt2, B4galnt3, B4gat1, B9d2, Babam2, Bach2, Bad, Bahcc1, Banf1, Banp, Barhl1, Batf3, Baz1b, Baz2a, Bbs12, Bbs5, BC024978, Bcas3, Bckdha, Bckdk, Bcl10, Bcl11a, Bcl2l1,
Bcl2l11, Bcl9, Bcr, Bend3, Bend6, Bet1l, Bglap3, Bicdl1, Bin1, Birc6, Blcap, Blmh, Bltp1, Blvra, Blvrb, Blzf1, Bmf, Bms1, Bnc2, Bnip3, Bnip3l, Bola1, Bptf, Brap, Brd1,
Brd2, Brd3, Brd7, Brf1, Bri3, Brix1, Brsk1, Brwd1, Bscl2, Btaf1, Btbd10, Btbd19, Btbd7, Btg1, Btnl10, Bub1, C1qb, C1qbp, C1qc, C1ra, C2cd5, C3ar1, C6, Ca1, Ca13,
Caap1, Cacna1a, Cacna1c, Cacnb1, Cacnb3, Cacng2, Cacng3, Calm1, Calm2, Calm3, Calml3, Calml4, Calr, Calr3, Calu, Camk2b, Caml, Camsap2, Cand1, Canx, Capn3, Capn8, Capns1, Capstert, Capzb,
Card11, Carinh, Cask, Casp1, Casp12, Casp7, Castor2, Casz1, Cat, Catspere2, Cbarp, Cbl, Cbr3, Cbx6, Cbx7, Ccar1, Ccdc107, Ccdc116, Ccdc12, Ccdc122, Ccdc163, Ccdc167, Ccdc174, Ccdc186, Ccdc190,
Ccdc40, Ccdc59, Ccdc6, Ccdc71l, Ccdc74a, Ccdc80, Ccdc86, Ccdc88c, Ccdc9b, Cchcr1, Ccl12, Ccl24, Ccn2, Ccnb2, Ccnc, Ccnd1, Ccng2, Ccni, Ccnk, Ccnl1, Ccnt1, Ccnyl1, Ccp110, Ccr4, Ccr5,
Ccser2, Cct3, Cct4, Cct6b, Cd101, Cd164, Cd180, Cd1d1, Cd209b, Cd209d, Cd209e, Cd274, Cd28, Cd300ld3, Cd36, Cd40, Cd44, Cd46, Cd5, Cd52, Cd53, Cd59a, Cd68, Cd7, Cd86,
Cdc14a, Cdc25a, Cdc42bpa, Cdc42ep3, Cdc42se1, Cdc45, Cdc6, Cdc7, Cdca2, Cdca3, Cdca5, Cdh23, Cdh5, Cdhr4, Cdipt, Cdiptos, Cdk11b, Cdk12, Cdk14, Cdk15, Cdk16, Cdk19, Cdk5rap2, Cdk5rap3, Cdk8,
Cdkal1, Cdkl3, Cdkn2c, Cdkn2d, Cdon, Cdpf1, Cdsn, Cdv3, Cecr2, Celf3, Celf6, Celsr3, Cemip, Cenatac, Cenpf, Cenpu, Cenpv, Cenpw, Cep104, Cep112, Cep120, Cep128, Cep131, Cep164, Cep170,
Cep19, Cep20, Cep250, Cep55, Cep57l1, Cep63, Cep70, Cep95, Cep97, Cerkl, Cers5, Cetn2, Cetn3, Cfap119, Cfap126, Cfap144, Cfap20, Cfap210, Cfap45, Cfap46, Cfap53, Cfap54, Cfap97d1, Cfdp1, Cfhr1,
Cfp, Ch25h, Chchd5, Chchd7, Chd2, Chd9, Chek2, Chm, Chmp2b, Chodl, Chordc1, Chp1, Chrnb2, Chst12, Chsy1, Chtf8, Chuk, Ciao2a, Cic, Cidec, Ciita, Cilk1, Cilp, Cimap2, Cimip2a,
Cirsr, Cited1, Cited2, Ckap5, Cks1b, Clba1, Clca4b, Clcf1, Clcn3, Clcn7, Cldn4, Clec10a, Clec16a, Clec2g, Clec4a1, Clic5, Clip1, Clk1, Clk3, Cln3, Clns1a, Clp1, Clpx, Cltc, Cluh,
Clvs2, Cmah, Cmc2, Cmss1, Cmtr1, Cnnm4, Cnot10, Cnot11, Cnot12, Cnot4, Cnot7, Cnpy2, Cnpy4, Cntd1, Cntn2, Cntnap2, Coa3, Coasy, Cog7, Cog8, Col15a1, Col20a1, Col27a1, Col7a1, Commd1,
Commd5, Commd9, Copb2, Copg1, Cops3, Cops4, Cops7b, Coq3, Coq5, Coq8b, Coro1c, Coro2b, Coro7, Cort, Cox14, Cox16, Cox18, Cox19, Cox20, Cox7a1, Cox7a2, Cox7b, Cp, Cpeb2, Cpeb3,
Cpeb4, Cplane2, Cplx3, Cpne6, Cpsf6, Cr2, Cracr2b, Cramp1, Crat, Crcp, Crebzf, Creg1, Creld1, Crem, Crip1, Crip3, Crisp1, Crisp3, Crlf2, Crlf3, Crls1, Crmp1, Crnn, Crot, Crtc3,
Cryba2, Crybg2, Csdc2, Csde1, Csf1, Csgalnact2, Csn3, Csnk1e, Csnk1g2, Csnk1g3, Csnk2a1, Cst7, Cstdc2, Cstf1, Cstf2t, Ct45a, Ctdnep1, Ctdsp1, Cth, Ctla2a, Ctla2b, Ctnna3, Cts7, Ctsa, Ctsc,
Ctsd, Cuedc1, Cul4a, Cuta, Cwc15, Cwf19l1, Cxcl10, Cxcl13, Cxcl5, Cxcr5, Cyb5d1, Cyp21a1, Cyp2b10, Cyp2s1, Cyp2t4, Cyp7b1, Cyrib, Cyth2, D130043K22Rik, D1Pas1, D5Ertd579e, Dab1, Dagla, Dap, Dap3,
Dapk3, Dapp1, Dazap2, Dcaf1, Dcaf6, Dcdc2b, Dclk1, Dclre1a, Dcn, Dcp1a, Dcp1b, Dcph1, Dcun1d1, Dcun1d4, Ddc, Ddhd1, Ddhd2, Ddit4l, Ddr1, Ddx17, Ddx18, Ddx19a, Ddx23, Ddx24, Ddx3x,
Ddx56, Dennd4b, Denr, Depdc1b, Depp1, Derpc, Desi1, Dffb, Dgat2l6, Dgcr6, Dgcr8, Dgkz, Dhcr24, Dhdds, Dhrs3, Dhrs9, Dhx15, Dhx32, Dhx38, Dhx40, Diaph2, Dimt1, Dipk1a, Dipk2a, Dis3l,
Disc1, Dkc1, Dlg1, Dll1, Dmc1, Dmpk, Dmrta2, Dmtf1, Dmtn, Dmwd, Dnaaf19, Dnah11, Dnah14, Dnah17, Dnah6, Dnah9, Dnai1, Dnai3, Dnai4, Dnaja1, Dnajb4, Dnajb9, Dnajc13, Dnajc14, Dnajc17,
Dnajc19, Dnajc2, Dnajc22, Dnajc3, Dnajc7, Dnase2a, Dner, Dnlz, Dnm1, Dnm2, Dnmt1, Dnmt3a, Dnmt3l, Dnpep, Dnttip1, Dock11, Dock4, Dock7, Dock8, Dock9, Dohh, Dok1, Dok7, Dop1b, Dpagt1,
Dpcd, Dpep2, Dpf2, Dpm1, Dpm3, Dpy19l1, Dpy19l3, Dpy19l4, Dpysl5, Drap1, Drc1, Drc2, Dscam, Dst, Dstn, Dtd1, Dtnb, Dtx2, Dtymk, Dus2, Dusp14, Dusp3, Dvl3, Dync1i1, Dync2li1,
Dynll1, Dynlt1, Dynlt4, Dynlt5, Dyrk1a, Dyrk1b, Dyrk3, Dysf, Dzip1l, E230025N22Rik, E2f2, E2f7, E4f1, Eaf1, Echdc1, Echdc3, Echs1, Eci2, Ecpas, Edem2, Edrf1, Eef1a1, Eef1a2, Eef2k, Efcab3,
Efcc1, Efhd2, Efna5, Efnb2, Eftud2, Egln2, Egr2, Ehd1, Ehd4, Eid1, Eif1, Eif1ad, Eif1ax, Eif3a, Eif3b, Eif3d, Eif3f, Eif4e, Eif4ebp1, Eif4g1, Eif5, Eif5a, Eif5b, Elf2, Elk1,
Ell3, Elmo1, Elmo3, Elmod3, Eloa, Eloc, Elovl5, Elp3, Elp4, Elp5, Emc2, Emc7, Emc9, Emg1, Emid1, Eml3, Enah, Eng, Eno3, Eno4, Enpp1, Ensa, Entpd5, Entpd7, Epb41l1,
Epb41l5, Epc1, Epha1, Ephb6, Epm2aip1, Epn1, Epop, Eprs1, Eps8, Eps8l2, Ercc4, Ercc6l2, Ereg, Erh, Erich1, Erlec1, Erlin2, Ermard, Ermardl1, Ermardl2, Ero1a, Erv3, Espl1, Espn, Esrra,
Esyt2, Etfdh, Etl4, Ets2, Etv1, Etv5, Eva1b, Evi2a, Evi2b, Evi5, Evi5l, Ewsr1, Exd1, Exo1, Exo5, Exoc4, Exosc10, Exosc3, Exosc5, Extl1, Eya2, Eya3, Ezh1, F2r, Fabp7,
Fabp9, Fads2, Faf1, Fahd1, Faim, Fam107b, Fam110a, Fam111a, Fam120a, Fam131a, Fam162a, Fam167a, Fam168a, Fam184a, Fam193b, Fam199x, Fam204a, Fam219a, Fam229b, Fam234a, Fam32a, Fam47e, Fam53b, Fam90a1b, Fam98b,
Fancc, Fancd2, Faxc, Fbl, Fbll1, Fbn1, Fbp2, Fbrsl1, Fbxl3, Fbxo11, Fbxo27, Fbxo31, Fbxo33, Fbxo44, Fbxo46, Fbxo5, Fbxw2, Fbxw8, Fcer1g, Fcf1, Fcgbp, Fcgr1, Fcgr3, Fchsd1, Fcrl1,
Fcrla, Fdps, Fdxacb1, Fem1a, Ferry3, Fetub, Ffar1, Fgd3, Fgd4, Fgd6, Fgf13, Fgf9, Fgfr1, Fgfr2, Fgl2, Fhad1, Fis1, Fiz1, Fkbp15, Fkbp1a, Fkbp3, Fkbp5, Fkbp9, Fli1, Flot1,
Flvcr1, Fmc1, Fmn1, Fmnl1, Fmnl2, Fndc3a, Fndc3b, Fndc4, Fntb, Focad, Folr1, Fos, Foxl2, Foxn2, Foxn3, Foxp1, Foxs1, Fpgs, Frg1, Frmd4a, Frmd4b, Frmd5, Frrs1, Fry, Frzb,
Fscn1, Ftdc1, Ftsj1, Ftsj3, Fubp1, Fubp3, Furin, Fut8, Fv1, Fxyd3, G3bp1, G3bp2, Gab3, Gabarapl1, Gabbr1, Gad2, Gadd45a, Gadd45b, Gadd45g, Gak, Galnt1, Galnt2, Gamt, Gapdh, Gar1,
Garin3, Garnl3, Garre1, Gart, Gas7, Gatad2a, Gatc, Gbp2b, Gbp4, Gbp5, Gbp8, Gbp9, Gca, Gcc2, Gckr, Gclm, Gcnt2, Gdf9, Gdi1, Gdi2, Gdpd1, Gdpd2, Gfi1b, Gfm1, Ggps1,
Gh, Ghitm, Gigyf1, Gigyf2, Gimap5, Gin1, Gins1, Gins2, Gins3, Git1, Gja1, Glg1, Glipr1, Glis3, Glo1, Glra1, Glrp1, Glrx2, Gls2, Glud1, Glyat, Gm10392, Gm10521, Gm10549, Gm10642,
Gm10699, Gm10720, Gm10974, Gm11060, Gm11168, Gm14137, Gm14548, Gm14569, Gm16181, Gm17545, Gm19684, Gm20390, Gm20479, Gm20730, Gm26920, Gm26965, Gm28778, Gm2a, Gm3625, Gm37389, Gm42878, Gm43738, Gm4861, Gm49342, Gm5111,
Gm5113, Gm5148, Gm5444, Gm6034, Gm614, Gm6899, Gmppa, Gmpr, Gna11, Gna12, Gna15, Gnat1, Gnat2, Gnb1, Gng10, Gng2, Gng3, Gng5, Gnpda1, Golga3, Golm2, Gon4l, Gorab, Gosr2, Gpat4,
Gpatch1, Gpatch2l, Gpbp1, Gphn, Gpn3, Gpr107, Gpr137, Gpr137c, Gpr141, Gpr161, Gpr171, Gpr173, Gpr180, Gpr87, Gps2, Gpsm2, Gpx2, Gramd1a, Gramd2b, Grb10, Grcc10, Grhl3, Grik4, Grin2c, Grm8,
Grn, Gsk3b, Gsr, Gsta3, Gsta4, Gstm1, Gstm4, Gstm5, Gstp1, Gstp2, Gstp3, Gtf2a1, Gtf2a2, Gtf2h2, Gtf2i, Gtpbp1, Gucy1a1, Guk1, Gypc, H2-DMb2, H2-K1, H2-T10, H2-T22, H2ac20, H2ac21,
H2ap, H2bc14, H2bc18, H2bc21, H2bc7, H2bc9, H3c1, H3c2, H4c1, H6pd, Hacd2, Hacd3, Hacd4, Hadh, Hagh, Hal, Haspin, Hat1, Haus8, Havcr2, Hdac4, Hdgfl2, Hectd2, Hectd3, Hectd4,
Hecw2, Hemk1, Herpud2, Hes1, Hfe, Hhatl, Hhex, Hif3a, Hilpda, Hinfp, Hint2, Hipk1, Hivep1, Hivep3, Hk2, Hk3, Hltf, Hlx, Hmg20b, Hmga2, Hmgb1, Hmgn3, Hmgxb4, Hmox1, Hnrnpa0,
Hnrnpa2b1, Hnrnph1, Hnrnph3, Hnrnpl, Hoga1, Homer1, Hoxa3, Hoxa5, Hoxa9, Hoxb9, Hoxd3, Hpgds, Hpn, Hr, Hs2st1, Hs3st2, Hscb, Hsd17b8, Hsd3b7, Hsp90aa1, Hsp90ab1, Hsp90b1, Hspa12a, Hspa14, Hspa4,
Hspa8, Hspb2, Hspb3, Hspbap1, Hspd1, Hspe1, Htra1, Huwe1, Hvcn1, Hyal1, Hycc1, Hyou1, Iba57, Ibtk, Ica1, Ice1, Id2, Idh1, Idh2, Idua, Ier3ip1, Iffo2, Ifi204, Ifi205, Ifitm1,
Ifrd1, Ift140, Ift172, Ift27, Ift57, Ift70a2, Igf1, Igf2, Igfbp6, Igfn1, Ighj1, Ighmbp2, Ighv1-11, Igkv14-111, Igkv14-130, Igkv2-112, Igsf1, Igsf10, Ikbkb, Il10, Il12rb2, Il13, Il15ra, Il16, Il18rap,
Il1rl1, Il31, Il3ra, Il4, Il6, Il7r, Ilf2, Ilf3, Impact, Inava, Ing3, Ing4, Ing5, Inip, Inka1, Inka2, Ino80, Inpp1, Ints2, Ints6, Ints8, Intu, Ipcef1, Ipmk, Ipo11,
Iqank1, Iqcg, Irag2, Irak2, Irak4, Irf1, Irf2bp1, Irf7, Irf8, Irgm1, Irx4, Itga2b, Itga6, Itgad, Itgal, Itgam, Itgax, Itgb1, Itgb3, Itgb5, Itgb8, Itprip, Itsn2, Jade2, Jarid2,
Jchain, Jdp2, Jmjd1c, Junb, Jup, Kash5, Kat2b, Kat6a, Katnal1, Kazald1, Kbtbd3, Kbtbd6, Kbtbd7, Kbtbd8, Kcmf1, Kcna6, Kcnab2, Kcnc3, Kcnh3, Kcnip3, Kcnj10, Kctd10, Kctd19, Kdm1a, Kdm2b,
Kdm3a, Kdm4a, Kdm4b, Kdm4d, Kdm8, Keap1, Khdc4, Kiaa0100, Kiaa1522, Kif16b, Kif19a, Kif1b, Kif5b, Kifbp, Kifc1, Kifc5b, Klc1, Klc2, Klhdc10, Klhl11, Klhl15, Klhl18, Klhl21, Klhl34, Klhl35,
Klrb1c, Kmo, Kmt2d, Kmt2e, Kmt5a, Knl1, Kpna2, Kpnb1, Krt10, Krtap10-29, Krtap6-3, Ktn1, Ky, Kyat1, Lacc1, Lair1, Lamp2, Lamtor2, Lamtor4, Lamtor5, Lap3, Laptm5, Larp1, Larp4, Lasp1,
Lat, Lats2, Lax1, Layn, Lbh, Lbp, Lbr, Lca5, Lca5l, Lcorl, Lcp1, Ldhb, Ldhc, Ldlrad3, Leng8, Leprot, Letm2, Lfng, Lgals3, Lgmn, Lgr4, Lhx1, Lhx2, Lhx3, Lhx4,
Lhx9, Lif, Lifr, Lig1, Lilra6, Limd2, Lime1, Limk1, Lin28a, Lin52, Lix1, Lix1l, Lmbr1l, Lmf2, Lmna, Lmtk2, Loxl3, Lpin2, Lpin3, Lratd1, Lratd2, Lrba, Lrp1, Lrp1b, Lrpap1,
Lrrc2, Lrrc20, Lrrc27, Lrrc31, Lrrc32, Lrrc66, Lrrc71, Lrrc74b, Lrrc8d, Lrrfip1, Lrrfip2, Lrrk1, Lrrn4, Lrsam1, Lrtm1, Lsm14b, Lsm6, Lsmem1, Lsp1, Lta4h, Ltbp2, Ltf, LTO1, Luc7l2, Ly9,
Ly96, Lyg1, Lypd5, Lyplal1, Lyrm4, Lzic, Lztr1, M1ap, Maco1, Macroh2a1, Mad1l1, Mafa, Maff, Mafg, Magea2, Mageb16, Maged1, Magohb, Malt1, Maml2, Mamstr, Manf, Map1a, Map2k3, Map2k6,
Map2k7, Map3k1, Map3k11, Map3k14, Map3k5, Map3k7, Map3k7cl, Map3k9, Map4, Map7, Map7d2, Map9, Mapk14, Mapk15, Mapk6, Mapk8ip2, Mapkap1, Mapkapk5, Mapkbp1, Marchf5, Marchf8, Mars1, Maskbp3, Masp2, Mast2,
Mast4, Mbd3, Mbd5, Mblac1, Mbnl1, Mboat2, Mboat7, Mbtps1, Mbtps2, Mcf2, Mcm10, Mcm4, Mcm7, Mcph1, Mctp2, Mcts1, Mcu, Mdc1, Mdm2, Mdn1, Me1, Mecr, Med13, Med16, Med19,
Med27, Med28, Med6, Med7, Med9, Mef2c, Megf11, Megf6, Megf8, Meis1, Meis2, Memo1, Mepce, Mertk, Met, Metap2, Metrnl, Mettl16, Mettl21a, Mettl25, Mettl26, Mettl28, Mettl8, Mex3a, Mex3b,
Mfap1a, Mfap1b, Mfap3l, Mff, Mfsd11, Mfsd6l, Mfsd8, Mgarp, Mgat1, Mgat4a, Mgat5, Mgst2, Mia2, Mib2, Micall2, Mideas, Midn, Mief1, Mier1, Miip, Mims2, Mink1, Mitd1, Mitf, Mki67,
Mknk2, Mlh1, Mlkl, Mllt11, Mmaa, Mmel1, Mmp10, Mmp11, Mmp13, Mmp14, Mmp27, Mmp9, Mms22l, Mob3c, Mocos, Mocs1, Mocs2, Mocs3, Mogat1, Mok, Morc2a, Morf4l2, Morn1, Mpc2, Mphosph8,
Mplkip, Mpv17l2, Mpz, Mpzl1, Mpzl2, Mpzl3, Mras, Mrgbp, Mrgpra1, Mrgpra6, Mrnip, Mroh6, Mroh7, Mrpl1, Mrpl12, Mrpl13, Mrpl14, Mrpl17, Mrpl20, Mrpl23, Mrpl24, Mrpl30, Mrpl32, Mrpl38, Mrpl48,
Mrpl51, Mrpl52, Mrpl9, Mrps14, Mrps16, Mrps17, Mrps2, Mrps28, Mrps30, Mrps9, Mrtfa, Ms4a1, Msh3, Msh4, Msh6, Msi2, Msln, Mt2, Mtbp, Mtcl1, Mtcl2, Mterf2, Mterf4, Mtg1, Mthfsd,
Mthfsl, Mtln, Mtm1, Mtmr4, Mtpap, Mtpn, Mtus2, Mus81, Mx2, Mxd3, Myb, Mybpc1, Mycbp2, Myd88, Myef2, Myh7b, Myl6b, Mynn, Myo10, Myo1a, Myo1c, Myo1e, Myo9b, Mzb1, Mzt2,
N4bp2l2, Naa25, Naa30, Naa38, Naa80, Nacc2, Nagk, Nags, Naip2, Nanos1, Nanp, Nap1l1, Nap1l2, Napa, Napg, Naprt, Napsa, Nars1, Nars2, Nat14, Nat8f1, Nat8l, Nat9, Nav2, Nav3,
Nbas, Nbeal1, Nbeal2, Ncapd2, Nceh1, Ncf1, Ncf2, Nckap1l, Ncoa2, Ncoa4, Ncor2, Ndc1, Ndel1, Ndrg1, Ndufa5, Ndufb11b, Ndufs5, Ndufs7, Ndufv3, Necab1, Necap1, Necap2, Nedd4, Nedd9, Negr1,
Neil3, Nek8, Nelfa, Neurl2, Neurog1, Nexn, Nf1, Nf2, Nfat5, Nfe2l1, Nfia, Nfix, Nfkb1, Nfkbil1, Nfx1, Nfxl1, Nfyc, Ngdn, Nhlrc2, Nhp2, Nhsl1, Nhsl2, Niban2, Niban3, Nin,
Ninj2, Nip7, Nipal3, Nkiras1, Nkiras2, Nkrf, Nkx2-5, Nlgn2, Nlrp1a, Nlrp1b, Nlrp4a, Nlrp4c, Nlrp4f, Nlrp6, Nmbr, Nme1, Nme6, Nme7, Nmnat3, Noazfp, Noc3l, Nod2, Nol11, Nol12, Nol3,
Nol7, Nol9, Nolc1, Nono, Nop2, Nop58, Npc1, Npcd, Nphp4, Npm1, Nprl3, Nqo1, Nr1d1, Nr3c2, Nrbp1, Nrdc, Nrep, Nrf1, Nrg4, Nrros, Nsd2, Nsd3, Nsdhl, Nsfl1c, Nsmaf,
Nsrp1, Nsun2, Nt5c2, Nt5dc1, Nt5dc3, Ntaq1, Nthl1, Ntsr2, Nub1, Nucks1, Nuf2, Nufip2, Nuggc, Numbl, Nup155, Nup210l, Nup43, Nup50, Nupr1, Nwd1, Nxpe3, Nxpe5, Oaf, Oas3, Oasl2,
Ocm, Odad4, Odf2l, Ogfrl1, Ogg1, Oit3, Omg, Ooep, Opa3, Opn1sw, Or10aa1, Or13p3, Or2g1, Or4a81, Or4d5, Or5af1, Or8b1b, Or8c17, Or8g21, Ormdl1, Osbpl1a, Osbpl3, Osbpl7, Osbpl9, Oser1,
Osgin1, Osr1, Otos, Otub1, Otud1, Otud6b, Otulinl, Oxsm, Oxsr1, P2rx6, P2ry12, P2ry6, P4ha2, Pabir1, Pacrg, Pacs1, Pacsin2, Padi3, Pafah1b1, Pafah1b2, Pafah2, Pagr1a, Pagr1b, Paics, Pak2,
Pakap, Palm, Palm3, Pals2, Pank3, Pank4, Panx1, Panx2, Papss1, Paqr3, Pard6b, Park7, Parl, Parm1, Parp16, Parp2, Parp3, Pask, Patj, Pax5, Pax9, Pbk, Pbx3, Pbx4, Pcbp2,
Pcbp3, Pcca, Pccb, Pcdh1, Pcdh10, Pcdh12, Pcdh7, Pcdha9, Pcdhgc4, Pcgf5, Pcif1, Pcm1, Pcmtd1, Pcnx3, Pcnx4, Pcolce, Pcyox1l, Pcyt1a, Pdcd10, Pdcd5, Pdcl, Pde1a, Pde4a, Pde4b, Pde6a,
Pde8b, Pdgfc, Pdhb, Pdia6, Pdk1, Pdk3, Pds5a, Pdss1, Pdxdc1, Pdzrn3, Pea15a, Pear1, Pecam1, Peds1, Peli1, Pelo, Pelp1, Pepd, Pex13, Pex5l, Pf4, Pfkfb4, Pfkl, Pfkm, Pfn2,
Pgap2, Pgap6, Pgghg, Pgls, Pgp, Pgpep1, Pgrmc2, Pgs1, Phactr1, Phax, Phb1, Pheta2, Phf10, Phf21b, Phf23, Phf3, Phf5a, Phgdh, Phip, Phlda3, Phldb3, Phlpp1, Phospho2, Phyhd1, Pi4ka,
Pias1, Piezo1, Piezo2, Piga, Pigl, Pigv, Pigw, Pigx, Pik3c2a, Pik3cd, Pik3cg, Pik3ip1, Pik3r1, Pik3r6, Pikfyve, Pin1rt1, Pinlyp, Pip4p1, Pipox, Pir, Pitpnm2, Pitpnm3, Piwil4, Pkd1, Pkd1l2,
Pkd2l2, Pkdcc, Pkib, Pkn2, Pknox1, Pkp4, Pla2g10, Pla2g6, Plaa, Plac1, Plac8, Plag1, Plau, Plch2, Plcl1, Pld2, Plec, Plekha1, Plekha2, Plekha4, Plekha7, Plekhf2, Plekhg2, Plekhg4, Plekhg5,
Plekhh3, Plekhm1, Plgrkt, Plin5, Plk4, Plpp1, Plscr1, Plscr3, Pltp, Plxna2, Plxna3, Plxnb1, Pmf1, Pmm1, Pmm2, Pms1, Pms2, Pnldc1, Pnn, Pnp, Pnpo, Pnpt1, Pnrc1, Pnrc2, Poc1a,
Poc5, Podnl1, Pogk, Pold2, Pold3, Poldip2, Poldip3, Pole2, Pole3, Polg, Poli, Poll, Polm, Poln, Polr1b, Polr3e, Polr3gl, Pom121, Pomgnt1, Pomgnt2, Pon3, Pop1, Pop5, Pot1a, Pou5f1,
Pou6f1, Ppcdc, Ppfia1, Ppfibp2, Ppig, Ppil1, Ppip5k2, Ppm1b, Ppm1f, Ppm1g, Ppm1j, Ppm1k, Ppm1m, Ppp1ca, Ppp1r11, Ppp1r12a, Ppp1r16b, Ppp1r3f, Ppp1r7, Ppp2r5a, Ppp3ca, Ppp4c, Ppp6r1, Ppp6r3, Pptc7,
Pramel6, Pramex1, Prdm16, Prdx1, Prdx2, Preb, Prelid3a, Prelp, Prep, Prex1, Prickle2, Prkag2, Prkag3, Prkar1b, Prkar2a, Prkcb, Prkce, Prkdc, Prlr, Prmt3, Prmt5, Prob1, Prom1, Prpf19, Prpf6,
Prps1l1, Prr11, Prr14, Prr29, Prr5, Prrc2a, Prss35, Prss50, Prx, Psap, Psat1, Psen2, Psmb2, Psmb3, Psmb4, Psmb6, Psmb7, Psmc1, Psmc3, Psmc3ip, Psmc5, Psmd1, Psmd12, Psmd13, Psmd14,
Psmd3, Psmd9, Psme3, Psph, Pstk, Pstpip1, Ptafr, Ptbp1, Ptch1, Ptchd4, Ptdss1, Pten, Pter, Ptges, Ptges3, Ptk2, Ptk2b, Ptma, Ptov1, Ptp4a1, Ptpn12, Ptpn14, Ptpn23, Ptpn3, Ptpn4,
Ptpn9, Ptprf, Ptpro, Ptrh2, Pttg1, Pum2, Pum3, Pus10, Pus7l, Pxmp4, Pxn, Pym1, Qdpr, Qrich1, Qser1, Qtgal, Qtrt1, R3hcc1, R3hdm4, Rab11a, Rab11b, Rab13, Rab35, Rab3c, Rab40c,
Rab4b, Rab5a, Rab9, Rabgap1l, Rabggtb, Rac3, Rack1, Rad1, Rad21, Rad51ap1, Rad51c, Rad52, Rad9b, Rag2, Ralgapa1, Ralgds, Ranbp2, Ranbp9, Rangap1, Rapgef2, Rapsn, Rara, Rasal1, Rasal2, Rasgrp2,
Rasgrp3, Rassf1, Rassf8, Rb1, Rb1cc1, Rbbp4, Rbbp7, Rbm15, Rbm19, Rbm25, Rbm26, Rbm27, Rbm28, Rbm34, Rbm39, Rbm47, Rbp7, Rcan1, Rcan3, Rcbtb2, Rcc1, Rcc2, Rdh10, Recql, Rell2,
Renbp, Resf1, Retsat, Rex1bd, Rfc5, Rffl, Rftn1, Rfx1, Rfx2, Rfx3, Rgs10, Rgs11, Rgs20, Rgs3, Rgs7bp, Rgs9, Rhbdd3, Rhbdl3, Rheb, Rho, Rhoa, Rhobtb1, Rhog, Rhoq, Rhot2,
Ric1, Ric8a, Rida, Rinl, Rint1, Rlbp1, Rlim, Rmc1, Rmdn1, Rmi2, Rmnd1, Rnase4, Rnaseh2b, Rnasel, Rnd1, Rnd2, Rnf103, Rnf11, Rnf121, Rnf123, Rnf145, Rnf168, Rnf212, Rnf214, Rnf24,
Rnf32, Rnf40, Rnf44, Rnf5, Rnf7l, Rnmt, Rnpep, Ro60, Rock2, Rogdi, Rom1, Rpgrip1, Rph3a, Rpia, Rpl11, Rpl14, Rpl15, Rpl17, Rpl18, Rpl22l1, Rpl26, Rpl27, Rpl32, Rpl37a, Rpl7,
Rpl8, Rplp0, Rpn1, Rpp38, Rps14, Rps19, Rps2, Rps20, Rps29, Rps6ka2, Rptor, Rraga, Rrm1, Rrm2b, Rrp1b, Rrp36, Rrp9, Rsbn1l, Rsl24d1, Rsrc1, Rsrc2, Rsrp1, Rtca, Rtel1, Rtf2,
Rtkn, Rtl8c, Rtn3, Rtn4, Rtp4, Rtraf, Rubcn, Rufy1, Rufy3, Runx3, Rusc2, Rwdd1, Rxfp3, Rxra, Ryr2, S100a2, S100a3, S100a4, S100pbp, Sac3d1, Sacm1l, Safb2, Samd10, Samd4, Sar1a,
Sar1b, Saraf, Sash3, Sass6, Sat1, Satb2, Sbf2, Scaf1, Scamp3, Scamp4, Scarb2, Sccpdh, Scd2, Scel, Scfd1, Scmh1, Scml4, Scn1a, Scn2a, Sco1, Scp2, Scrn3, Scrt1, Scrt2, Scyl3,
Sdccag8, Sdhb, Sdhc, Sdr42e1, Sds, Sec16a, Sec22a, Sec22c, Sec24a, Sec24b, Sec24c, Sec31a, Sec61b, Secisbp2, Seh1l, Sel1l, Selenbp1, Selenof, Selenok, Selenop, Sema3b, Sema4a, Sema4d, Septin7, Septin9,
Serbp1, Serf2, Serinc3, Serpinb6b, Serpinb9, Serpinb9b, Serpinf1, Serpini1, Sesn1, Sesn2, Set, Setbp1, Setd1a, Setd3, Sf1, Sf3a3, Sfi1, Sfpq, Sft2d1, Sgk3, Sgms1, Sgo1, Sgsh, Sgsm2, Sh2b1,
Sh2b2, Sh2d1b1, Sh2d1b2, Sh2d7, Sh3bgrl2, Sh3glb1, Sh3tc1, Shank2, Shc1, Shc2, Shc4, Shcbp1l, Shfl, Shisa5, Shisal1, Shld1, Shmt1, Shroom2, Shroom3, Siae, Siah1b, Sidt1, Sidt2, Siglech, Sil1,
Simc1, Sipa1l1, Sirpa, Sirt1, Sirt6, Ska2, Skap1, Ski, Skp2, Sla, Slamf6, Slc11a1, Slc11a2, Slc13a4, Slc15a3, Slc15a4, Slc16a5, Slc16a6, Slc17a5, Slc19a2, Slc1a5, Slc20a1, Slc22a12, Slc22a4, Slc22a5,
Slc23a2, Slc25a12, Slc25a22, Slc25a25, Slc25a26, Slc25a30, Slc25a33, Slc25a38, Slc25a40, Slc25a42, Slc25a44, Slc25a45, Slc25a5, Slc26a1, Slc26a11, Slc26a2, Slc26a8, Slc27a4, Slc29a1, Slc2a1, Slc2a3, Slc2a5, Slc30a1, Slc30a2, Slc34a3,
Slc35b1, Slc35f2, Slc35f5, Slc36a1, Slc37a2, Slc37a3, Slc38a12, Slc38a2, Slc38a3, Slc39a10, Slc39a13, Slc39a14, Slc39a4, Slc39a8, Slc43a1, Slc43a2, Slc45a3, Slc45a4, Slc48a1, Slc49a4, Slc4a2, Slc68a1, Slc6a21, Slc6a6, Slc75a1,
Slc7a11, Slc7a7, Slc7a9, Slc9a1, Slc9a4, Slco5a1, Slf1, Slfn14, Slit2, Slmap, Slu7, Smad3, Smad7, Smarcc2, Smarcd2, Smarcd3, Smc1a, Smc2, Smdt1, Smg1, Smg5, Smg7, Smim12, Smim3, Smim41,
Smim7, Smox, Smyd3, Smyd4, Snai2, Snai3, Snapc1, Snd1, Snrpa, Snrpc, Sntb2, Snu13, Snx1, Snx10, Snx11, Snx14, Snx2, Snx3, Snx32, Snx7, Socs3, Son, Sord, Sort1, Sox8,
Sp1, Sp100, Spa17, Spaca6, Spag4, Spag9, Spata17, Spata2, Spata45, Spata6l, Spc25, Spcs2, Speg, Spg21, Spg7, Sphk2, Sphkap, Spink4, Spmip2, Spns1, Spns2, Spns3, Spop, Spp1, Sppl2b,
Sprr1a, Sprtn, Spry4, Spta1, Sptan1, Sptb, Sptbn1, Sptbn4, Sptlc2, Sqstm1, Srd5a1, Srfbp1, Srgn, Sri, Srl, Srm, Srp14, Srp19, Srp72, Srpk1, Srpk2, Srr, Srrm1, Srrm2, Srsf10,
Srsf11, Srsf2, Srsf3, Srsf7, Srsf9, Srxn1, Ss18l2, Ssb, Ssbp1, Ssbp3, Ssh2, Ssmem1, Sspo, Ssr2, St3gal6, St6galnac6, St7, St8sia1, Stag1, Stag2, Stam2, Stambpl1, Stard3nl, Stard8, Stat3,
Stat6, Stau1, Steap3, Stk11ip, Stk40, Stom, Stoml1, Stoml2, Ston2, Strap, Strbp, Strn3, Stx16, Stx18, Stx4a, Stx6, Styk1, Sucla2, Suclg1, Suco, Suds3, Sugct, Sugp2, Sulf2, Sumf1,
Sumf2, Sumo2, Sumo3, Supt4a, Surf6, Susd2, Suv39h1, Sv2a, Svip, Swi5, Swsap1, Swt1, Syndig1l, Synj2, Synpo, Synpo2, Syp, Sypl1, Syt17, Syt2, Syt3, Sytl1, Taf10, Taf11, Taf6,
Taf7, Tafa2, Tanc1, Taok1, Taok3, Tapbp, Tars1, Tars2, Tars3, Tas1r1, Tas2r41, Tatdn2, Tax1bp1, Tbc1d10b, Tbc1d10c, Tbc1d14, Tbc1d15, Tbc1d16, Tbc1d17, Tbc1d19, Tbc1d20, Tbc1d23, Tbc1d2b, Tbc1d31, Tbc1d9b,
Tbcd, Tbcel, Tbkbp1, Tbl3, Tbx2, Tbxas1, Tcea2, Tceal3, Tceal8, Tcf19, Tcf3, Tcf4, Tcf7l2, Tcirg1, Tcp11l2, Tcta, Tcte2, Tdg, Tdpoz3, Tdrd3, Tdrd7, Tead2, Tec, Tecpr2, Tedc2,
Tef, Tefm, Tek, Telo2, Tenm4, Terf1, Tesk1, Tet2, Tex10, Tex14, Tex19.1, Tex2, Tex30, Tfap4, Tfe3, Tfeb, Tfec, Tff1, Tfr2, Tg, Tgif1, Tgif2, Tha1, Thap1, Thbs2,
Thra, Tia1, Tial1, Tiam1, Tifa, Tifab, Tigit, Timd2, Timm10, Timm13, Timm23, Timm50, Tinf2, Tipin, Tjp2, Tlcd1, Tlcd2, Tle3, Tle6, Tlk2, Tlr4, Tlr9, Tm2d3, Tm7sf3, Tm9sf4,
Tmbim6, Tmc3, Tmc6, Tmc8, Tmcc1, Tmcc2, Tmed1, Tmed2, Tmed7, Tmeff1, Tmem102, Tmem106a, Tmem120b, Tmem128, Tmem131, Tmem131l, Tmem140, Tmem150a, Tmem154, Tmem163, Tmem164, Tmem167, Tmem170, Tmem175, Tmem18,
Tmem198b, Tmem201, Tmem209, Tmem221, Tmem230, Tmem242, Tmem256, Tmem26, Tmem266, Tmem37, Tmem38a, Tmem39a, Tmem40, Tmem41b, Tmem42, Tmem54, Tmem86a, Tmem86b, Tmem87b, Tmod4, Tmprss12, Tmprss5, Tmsb10, Tmsb4x, Tmt1a,
Tmx1, Tnfaip8, Tnfaip8l1, Tnfrsf13b, Tnfrsf13c, Tnfrsf25, Tnfrsf26, Tnfrsf8, Tnfrsf9, Tnfsf10, Tnfsf14, Tnk1, Tnk2, Tnks, Tnks2, Tnni1, Tnpo1, Tnrc6a, Tnrc6b, Tns1, Tob2, Togaram2, Tom1l2, Tomm20, Tomm22,
Top1, Top1mt, Top6bl, Tor3a, Tpbg, Tpcn2, Tpd52l2, Tpm2, Tpm3, Tpm4, Tpp2, Tppp3, Tpr, Tpra1, Tprg1l, Tpt1, Traf3ip3, Tram1, Trappc10, Trappc11, Trappc14, Trappc2b, Trappc3, Trappc8, Trav10d,
Trav17, Trav8d-2, Trbv1, Trdmt1, Trex1, Trf, Trib1, Trim12c, Trim16, Trim2, Trim24, Trim26, Trim27, Trim30a, Trim32, Trim47, Trim6, Trim69, Triobp, Trip13, Trit1, Trmo, Trmt1l, Trmt5, Trmt9b,
Trnt1, Trp53, Trp53bp1, Trpc3, Trpm2, Trpm3, Trpm8, Trpv2, Tsacc, Tsc2, Tsc22d1, Tsc22d4, Tsen34, Tspan17, Tspan32, Tspyl4, Tspyl5, Tsr1, Tsr2, Tstd3, Ttc1, Ttc19, Ttc21b, Ttc22, Ttc39a,
Ttc4, Ttc7, Ttll11, Ttll4, Ttll5, Tuba3a, Tuba4a, Tuba8, Tubb3, Tubb5, Tube1, Tubgcp3, Tvp23b, Twf1, Twf2, Txlnb, Txlng, Txn1, Txndc16, Txndc17, Txnip, Txnl1, Txnl4b, Txnrd1, Tyro3,
U2surp, Uap1, Uba2, Uba5, Ubald2, Ubap2l, Ubb, Ubc, Ube2d3, Ube2dnl1, Ube2e2, Ube2e3, Ube2f, Ube2q2, Ube2ql1, Ube2v1, Ube4a, Ube4b, Ubl3, Ubp1, Ubqln1, Ubqln2, Ubqln4, Ubtfl1, Ubxn7,
Uchl1, Uchl3, Uchl5, Uck2, Ufd1, Ufl1, Ugdh, Ugt1a5, Ugt1a6a, Ugt3a1, Uhrf1, Ulk2, Unc119, Unc45b, Unc5b, Unc80, Unkl, Upf1, Upf2, Upp1, Uqcc2, Uqcc5, Uqcrfs1, Urm1, Ush1c,
Usp10, Usp12, Usp14, Usp15, Usp2, Usp28, Usp32, Usp42, Usp43, Usp45, Usp48, Usp5, Uspl1, Utp14a, Utp20, Utp23, Utp25, Uxs1, Vamp1, Vangl1, Vars1, Vav3, Vcp, Vdac2, Vdac3,
Vdr, Vezt, Vgf, Vgll4, Vhl, Vim, Vipas39, Virma, Vma12, Vma21, Vmn1r33, Vmn1r38, Vmn1r39, Vmp1, Vps13d, Vps25, Vps26a, Vps28, Vps29, Vps33a, Vps35l, Vps4a, Vps9d1, Vta1, Vwa5a,
Wac, Wapl, Washc2, Washc3, Wbp1, Wbp11, Wbp1l, Wbp4, Wdfy1, Wdfy2, Wdfy3, Wdfy4, Wdpcp, Wdr11, Wdr4, Wdr45, Wdr62, Wdr7, Wdr81, Wdr83, Wdr91, Wdsub1, Wdtc1, Wee1, Wfdc17,
Wfdc21, Wfs1, Wipf1, Wipi1, Wiz, Wnt6, Wrap53, Wrap73, Wscd1, Wtap, Wwtr1, Xndc1, Xntrpc, Xpa, Xpnpep1, Xpo7, Xpot, Xrcc1, Xrcc6, Xrn1, Xrn2, Xrra1, Yars1, Yars2, Ydjc,
Yif1a, Yju2b, Ypel3, Ypel5, Ywhag, Ywhah, Ywhaq, Yy2, Zbed6, Zbtb20, Zbtb22, Zbtb24, Zbtb37, Zbtb40, Zbtb44, Zbtb46, Zbtb5, Zbtb6, Zbtb7a, Zbtb7b, Zbtb8a, Zbtb8os, Zc3h11a, Zc3h13, Zc3h18,
Zc3h6, Zc3hav1, Zcchc14, Zcwpw1, Zdhhc15, Zdhhc5, Zdhhc8, Zeb1, Zeb2, Zer1, Zfand5, Zfand6, Zfp1, Zfp106, Zfp113, Zfp141, Zfp143, Zfp146, Zfp157, Zfp160, Zfp169, Zfp219, Zfp235, Zfp26, Zfp267,
Zfp27, Zfp275, Zfp276, Zfp277, Zfp280d, Zfp300, Zfp324, Zfp354c, Zfp367, Zfp36l1, Zfp386, Zfp407, Zfp418, Zfp426, Zfp438, Zfp444, Zfp458, Zfp51, Zfp513, Zfp516, Zfp524, Zfp541, Zfp558, Zfp566, Zfp579,
Zfp60, Zfp639, Zfp652, Zfp658, Zfp661, Zfp7, Zfp708, Zfp715, Zfp738, Zfp740, Zfp759, Zfp763, Zfp770, Zfp825, Zfp827, Zfp830, Zfp846, Zfp85, Zfp87, Zfp871, Zfp90, Zfp91, Zfp93, Zfp932, Zfp94,
Zfp940, Zfp948, Zfp954, Zfp963, Zfp974, Zfpl1, Zfr, Zfyve1, Zfyve19, Zkscan1, Zmat1, Zmym4, Zmynd11, Zmynd8, Zng1, Znhit3, Znhit6, Znrf3, Zpbp, Zranb1, Zranb2, Zrsr2-ps1, Zscan21, Zswim1, Zswim4,
Zswim9, Zup1, Zwint
